# tyrosyl-RNA phosphodiesterase activity

Organism: Bos taurus
Source: Gene Ontology annotations
Aspect: molecular function
Evidence codes: IEA electronic annotation

Catalysis of the hydrolysis of a 5' tyrosyl-RNA phosphodiester bond between a protein and RNA. In picornaviruses, this covalent bond connects VPg, a viral-encoded protein essential for RNA replication, to the 5' end of all nascent picornavirus genomes; it is cleaved from viral RNA prior to its engaging in protein synthesis.

Genes annotated directly (1):
- TDP2 (tyrosyl-DNA phosphodiesterase 2): enables, IEA

Identifier: GO:0036317
Synonyms: unlinkase activity; uridylylpolynucleotide-(5' P->O)- tyrosine phosphodiesterase activity; VPg unlinkase activity; Y-pUpN PDE activity
Parent terms: is a phosphoric diester hydrolase activity; is a catalytic activity, acting on RNA
